Organism: Homo sapiens
Source: miEAA, NPInter mature

microRNAs (1):
- hsa-miR-369-3p

microRNA set: TAPT1-AS1
